Organism: Homo sapiens
Source: miEAA, miRTarBase mature

microRNAs (2):
- hsa-miR-148b-3p
- hsa-miR-335-5p

microRNA set: PNLIPRP2
